GO term: protein O-linked glycosylation via glucose
Species: Xenopus tropicalis
Database: Gene Ontology annotations
Description: A glycoprotein biosynthetic process starting with the covalent linkage of a glucose via a beta-glycosidic bond to the oxygen atom of a serine, threonine or tyrosine side chain in a protein, which can be further elongated with the sequential addition of sugar units resulting in the formation of a protein O-linked glycan.
Identifier: GO:0180059
Parent terms: is a protein O-linked glycosylation
Aspect: biological process
Evidence codes: IEA electronic annotation

Genes annotated directly (2):
- gxylt1 (glucoside xylosyltransferase 1): acts upstream of or within, IEA
- gxylt2 (glucoside xylosyltransferase 2): acts upstream of or within, IEA
